RAC-alpha serine/threonine-protein kinase (AKT1)
Therapeutic Target Database, successful target

Gene: AKT1
Synonyms: RAC-PK-alpha; RAC; Proto-oncogene c-Akt; Protein kinase B alpha; PKB alpha
Class: Kinase
EC number: EC 2.7.11.1
Function: AKT1 is one of 3 closely related serine/threonine-protein kinases (AKT1, AKT2 and AKT3) called the AKT kinase, and which regulate many processes including metabolism, proliferation, cell survival, growth and angiogenesis. This is mediated through serine and/or threonine phosphorylation of a range of downstream substrates. Over 100 substrate candidates have been reported so far, but for most of them, no isoform specificity has been reported. AKT is responsible of the regulation of glucose uptake by mediating insulin-induced translocation of the SLC2A4/GLUT4 glucose transporter to the cell surface. Phosphorylation of PTPN1 at 'Ser-50' negatively modulates its phosphatase activity preventing dephosphorylation of the insulin receptor and the attenuation of insulin signaling. Phosphorylation of TBC1D4 triggers the binding of this effector to inhibitory 14-3-3 proteins, which is required for insulin-stimulated glucose transport. AKT regulates also the storage of glucose in the form of glycogen by phosphorylating GSK3A at 'Ser-21' and GSK3B at 'Ser-9', resulting in inhibition of its kinase activity. Phosphorylation of GSK3 isoforms by AKT is also thought to be one mechanism by which cell proliferation is driven. AKT regulates also cell survival via the phosphorylation of MAP3K5 (apoptosis signal-related kinase). Phosphorylation of 'Ser-83' decreases MAP3K5 kinase activity stimulated by oxidative stress and thereby prevents apoptosis. AKT mediates insulin-stimulated protein synthesis by phosphorylating TSC2 at 'Ser-939' and 'Thr-1462', thereby activating mTORC1 signaling and leading to both phosphorylation of 4E-BP1 and in activation of RPS6KB1. AKT is involved in the phosphorylation of members of the FOXO factors (Forkhead family of transcription factors), leading to binding of 14-3-3 proteins and cytoplasmic localization. In particular, FOXO1 is phosphorylated at 'Thr-24', 'Ser-256' and 'Ser-319'. FOXO3 and FOXO4 are phosphorylated on equivalent sites. AKT has an important role in the regulation of NF-kappa-B-dependent gene transcription and positively regulates the activity of CREB1 (cyclic AMP (cAMP)-response element binding protein). The phosphorylation of CREB1 induces the binding of accessory proteins that are necessary for the transcription of pro-survival genes such as BCL2 and MCL1. AKT phosphorylates 'Ser-454' on ATP citrate lyase (ACLY), thereby potentially regulating ACLY activity and fatty acid synthesis. Activates the 3B isoform of cyclic nucleotide phosphodiesterase (PDE3B) via phosphorylation of 'Ser-273', resulting in reduced cyclic AMP levels and inhibition of lipolysis. Phosphorylates PIKFYVE on 'Ser-318', which results in increased PI(3)P-5 activity. The Rho GTPase-activating protein DLC1 is another substrate and its phosphorylation is implicated in the regulation cell proliferation and cell growth. AKT plays a role as key modulator of the AKT-mTOR signaling pathway controlling the tempo of the process of newborn neurons integration during adult neurogenesis, including correct neuron positioning, dendritic development and synapse formation. Signals downstream of phosphatidylinositol 3-kinase (PI(3)K) to mediate the effects of various growth factors such as platelet-derived growth factor (PDGF), epidermal growth factor (EGF), insulin and insulin-like growth factor I (IGF-I). AKT mediates the antiapoptotic effects of IGF-I. Essential for the SPATA13-mediated regulation of cell migration and adhesion assembly and disassembly. May be involved in the regulation of the placental development. Phosphorylates STK4/MST1 at 'Thr-120' and 'Thr-387' leading to inhibition of its: kinase activity, nuclear translocation, autophosphorylation and ability to phosphorylate FOXO3. Phosphorylates STK3/MST2 at 'Thr-117' and 'Thr-384' leading to inhibition of its: cleavage, kinase activity, autophosphorylation at Thr-180, binding to RASSF1 and nuclear translocation. Phosphorylates SRPK2 and enhances its kinase activity towards SRSF2 and ACIN1 and promotes its nuclear translocation. Phosphorylates RAF1 at 'Ser-259' and negatively regulates its activity. Phosphorylation of BAD stimulates its pro-apoptotic activity. Phosphorylates KAT6A at 'Thr-369' and this phosphorylation inhibits the interaction of KAT6A with PML and negatively regulates its acetylation activity towards p53/TP53.

Drugs by highest clinical status
Approved: Capivasertib (inhibitor)
Phase 3: GDC-0068 (inhibitor); Enzastaurin (inhibitor)
Phase 2: GSK2110183 (modulator); RX-0201 (inhibitor); Trametinib + 2141795 (modulator); PTX-200 (inhibitor); CMX-2043 (modulator); ARQ 092 (inhibitor); CI-1033 (inhibitor)
Phase 1/2: Triciribine prodrug (inhibitor)
Phase 1: BMS-754807 (inhibitor); ARQ 751 (inhibitor); M2698 (inhibitor)
Patented: PMID28460551-Compound-6 (inhibitor)
Terminated: Squalestatin 1 (inhibitor)
Investigative: MYRIOCIN (inhibitor); LD-101 (inhibitor); A-674563 (inhibitor); Lactoquinomycin (inhibitor); VLI-27 (inhibitor); A-443654 (inhibitor); NU-1001-41; 4,5,6-trihydroxy-3-methylphthalide (inhibitor); ALM-301 (inhibitor); BX-517 (inhibitor); Inositol 1,3,4,5-Tetrakisphosphate (inhibitor); (Z)-3-((1H-pyrrol-2-yl)methylene)indolin-2-one (inhibitor); Akt inhibitor VIII (inhibitor); SB-747651A (inhibitor); PMID20005102C1 (inhibitor); STAUROSPORINONE (inhibitor); Ro31-8220 (inhibitor); BMS-536924 (inhibitor); KN-62 (inhibitor); CI-1040 (inhibitor); 4,5,6,7-tetrabromo-1H-benzo[d][1,2,3]triazole (inhibitor); 4-[(3,5-diamino-1H-pyrazol-4-yl)diazenyl]phenol (inhibitor); Bisindolylmaleimide-I (inhibitor); RO-316233 (inhibitor)
